# RBPJ

Organism: Homo sapiens
Source: miEAA, TransmiR Transcription factors precursor

microRNAs (164):
hsa-mir-638, hsa-mir-4660, hsa-mir-4665, hsa-mir-3654, hsa-mir-6797, hsa-mir-7111, hsa-mir-6810, hsa-mir-548al, hsa-mir-4782, hsa-mir-6832, hsa-mir-940, hsa-mir-937, hsa-mir-6780b, hsa-mir-6831, hsa-mir-4659b, hsa-mir-222, hsa-mir-3925, hsa-mir-943, hsa-mir-155, hsa-mir-647, hsa-mir-32, hsa-mir-4677, hsa-mir-6796, hsa-mir-6081, hsa-mir-658,
hsa-mir-6769a, hsa-mir-4482, hsa-mir-4521, hsa-mir-4721, hsa-mir-4766, hsa-mir-181c, hsa-mir-544b, hsa-mir-3192, hsa-mir-3662, hsa-mir-7-1, hsa-mir-5188, hsa-mir-330, hsa-mir-4638, hsa-mir-29b-2, hsa-mir-24-1, hsa-mir-1184-1, hsa-mir-6812, hsa-mir-5194, hsa-mir-6758, hsa-mir-3692, hsa-mir-10396a, hsa-mir-12136, hsa-mir-663a, hsa-mir-146b, hsa-mir-4657,
hsa-mir-4730, hsa-mir-3162, hsa-mir-29c, hsa-mir-4506, hsa-mir-15b, hsa-mir-339, hsa-mir-935, hsa-mir-22, hsa-mir-181d, hsa-mir-4748, hsa-mir-4512, hsa-mir-761, hsa-mir-7705, hsa-mir-1271, hsa-mir-6806, hsa-mir-4473, hsa-mir-4723, hsa-mir-597, hsa-mir-1470, hsa-mir-3176, hsa-mir-612, hsa-mir-4499, hsa-mir-623, hsa-mir-5004, hsa-mir-7161,
hsa-mir-5087, hsa-mir-3153, hsa-mir-4425, hsa-mir-30e, hsa-mir-3146, hsa-mir-1538, hsa-mir-1914, hsa-mir-95, hsa-mir-1322, hsa-mir-4642, hsa-mir-6889, hsa-mir-6793, hsa-mir-27b, hsa-mir-4530, hsa-mir-3130-2, hsa-mir-6508, hsa-mir-8064, hsa-mir-384, hsa-mir-8089, hsa-mir-3714, hsa-mir-26a-2, hsa-mir-4496, hsa-mir-2278, hsa-mir-4784, hsa-mir-3655,
hsa-mir-3648-2, hsa-mir-3140, hsa-mir-4453, hsa-mir-6752, hsa-mir-196a-1, hsa-mir-7851, hsa-mir-589, hsa-mir-128-1, hsa-mir-1260b, hsa-mir-4457, hsa-mir-6514, hsa-mir-3651, hsa-mir-591, hsa-mir-7109, hsa-mir-5684, hsa-mir-6830, hsa-mir-4518, hsa-mir-1537, hsa-mir-6766, hsa-mir-4452, hsa-mir-5587, hsa-mir-10398, hsa-mir-6884, hsa-mir-4727, hsa-mir-4753,
hsa-mir-6855, hsa-mir-551a, hsa-mir-4280, hsa-mir-4485, hsa-mir-4706, hsa-mir-4513, hsa-mir-588, hsa-mir-4489, hsa-mir-4786, hsa-mir-6070, hsa-mir-6850, hsa-mir-6513, hsa-mir-7848, hsa-mir-4740, hsa-mir-6816, hsa-mir-6848, hsa-mir-580, hsa-mir-4437, hsa-mir-4749, hsa-mir-548p, hsa-mir-3652, hsa-mir-4720, hsa-mir-6870, hsa-mir-10397, hsa-mir-3143,
hsa-mir-4673, hsa-mir-3677, hsa-mir-30c-1, hsa-mir-7974, hsa-mir-4738, hsa-mir-4519, hsa-mir-16-2, hsa-mir-1236, hsa-mir-4438, hsa-mir-7108, hsa-mir-4444-1, hsa-mir-221, hsa-mir-4799, hsa-mir-23b
